Organism: Mus musculus
Source: Enrichr library MGI Mammalian Phenotype 2017
Set type: genes associated with a phenotype

Genes (29):
- Otog (otogelin)
- Lmx1a (LIM homeobox transcription factor 1 alpha)
- Pax2 (paired box 2)
- Pax3 (paired box 3)
- Sox2 (SRY (sex determining region Y)-box 2)
- Mafb (MAF bZIP transcription factor B)
- Efnb2 (ephrin B2)
- Nr4a3 (nuclear receptor subfamily 4, group A, member 3)
- Zeb1 (zinc finger E-box binding homeobox 1)
- Jag1 (jagged 1)
- CMAHP
- Chd7 (chromodomain helicase DNA binding protein 7)
- Fign (fidgetin)
- Bmp4 (bone morphogenetic protein 4)
- Dlx5 (distal-less homeobox 5)
- Slc26a4 (solute carrier family 26, member 4)
- Hmx3 (H6 homeobox 3)
- Eya1 (EYA transcriptional coactivator and phosphatase 1)
- Vangl2 (VANGL planar cell polarity 2)
- Fgf3 (fibroblast growth factor 3)
- Bmp7 (bone morphogenetic protein 7)
- Slc12a2 (solute carrier family 12, member 2)
- Igf1r (insulin-like growth factor I receptor)
- Six1 (sine oculis-related homeobox 1)
- Kcnq1 (potassium voltage-gated channel, subfamily Q, member 1)
- KCNE1B
- Tbx1 (T-box 1)
- Tbx10 (T-box 10)
- Hoxa1 (homeobox A1)

Gene set: MP:0002428 abnormal semicircular canal morphology
